Organism: Mus musculus
Source: miEAA, miRWalk GO mature

microRNAs (20):
- mmu-let-7b-5p
- mmu-miR-122-5p
- mmu-miR-124-3p
- mmu-miR-149-5p
- mmu-miR-15a-5p
- mmu-miR-17-5p
- mmu-miR-181a-5p
- mmu-miR-19b-3p
- mmu-miR-205-5p
- mmu-miR-21a-5p
- mmu-miR-24-3p
- mmu-miR-26a-5p
- mmu-miR-297a-5p
- mmu-miR-301b-3p
- mmu-miR-30e-5p
- mmu-miR-340-5p
- mmu-miR-34b-5p
- mmu-miR-425-5p
- mmu-miR-541-5p
- mmu-miR-7b-5p

microRNA set: GO0031398 positive regulation of protein ubiquitination
